Organism: Homo sapiens
Source: DISEASES (Jensen lab), knowledge channel; confidence from 1 to 5

Genes annotated directly (1):
- WT1 (WT1 transcription factor): confidence 5, MedlinePlus

Term: Frasier syndrome
A syndrome that is characterized by gonadal dysgenesis, streak gonads, progressive focal segmental glomerulonephropathy and the development of urogenital cancers that is the result of mutation in the WT1 gene.
Identifier: DOID:0050438
Parent terms: is a autosomal dominant disease; is a syndrome; is a end stage renal disease; is a 46, XY Disorders of Sex Development
